# large ribosomal subunit rRNA binding

Organism: Xenopus tropicalis
Source: Gene Ontology annotations
Aspect: molecular function
Evidence codes: IBA biological aspect of ancestor

Binding to large ribosomal subunit RNA (LSU rRNA), a constituent of the large ribosomal subunit. In S. cerevisiae, this is the 25S rRNA.

Genes annotated directly: enables, IBA (4):
- rpl23 (ribosomal protein L23)
- mrpl11 (mitochondrial ribosomal protein L11)
- rplp0 (ribosomal protein, large, P0)
- rpl12 (ribosomal protein L12)

Identifier: GO:0070180
Synonyms: 25S rRNA binding; LSU rRNA binding
Parent terms: is a rRNA binding
